Psmf1
Mus musculus, miEAA, NPInter mature

microRNAs (12):
mmu-miR-151-3p mmu-miR-192-5p mmu-miR-194-5p mmu-miR-215-5p mmu-miR-322-5p mmu-miR-344d-3p mmu-miR-344e-3p mmu-miR-410-3p mmu-miR-449a-5p mmu-miR-449b mmu-miR-5624-3p mmu-miR-6540-5p
